Organism: Xenopus laevis
Source: Gene Ontology annotations
Aspect: molecular function
Evidence codes: IEA electronic annotation

Genes annotated directly (1):
- iyd.L: enables, IEA

GO term: iodotyrosine deiodinase activity
Catalyzes the reaction: 2 iodide + L-tyrosine + 2 NADP+ = 3,5-diiodo-L-tyrosine + H+ + 2 NADPH. Note that this activity has only been demonstrated in the direction of 3-deiodination. 3-bromo-L-tyrosine and 3-chloro-L-tyrosine can also be used as substrates.
Identifier: GO:0140616
Parent terms: is a oxidoreductase activity, acting on X-H and Y-H to form an X-Y bond
